GO term: UDP-N-acetylglucosamine biosynthetic process
Species: Drosophila melanogaster
Database: Gene Ontology annotations
Description: The chemical reactions and pathways resulting in the formation of UDP-N-acetylglucosamine, a substance composed of N-acetylglucosamine, a common structural unit of oligosaccharides, in glycosidic linkage with uridine diphosphate.
Identifier: GO:0006048
Synonyms: UDP-GlcNAc biosynthesis; UDP-GlcNAc biosynthetic process; UDP-N-acetylglucosamine anabolism; UDP-N-acetylglucosamine biosynthesis; UDP-N-acetylglucosamine formation; UDP-N-acetylglucosamine synthesis
Parent terms: is a UDP-N-acetylglucosamine metabolic process; is a nucleotide-sugar biosynthetic process; is a amino sugar biosynthetic process
Aspect: biological process
Evidence codes: IBA biological aspect of ancestor; IEA electronic annotation; IMP mutant phenotype; ISS sequence or structural similarity

Genes annotated directly (8):
- Gale (UDP-galactose 4'-epimerase): involved in, IMP PMID:22654673
- Gfat1 (Glutamine:fructose-6-phosphate aminotransferase 1): involved in, ISS; IBA; IEA
- Gfat2 (Glutamine:fructose-6-phosphate aminotransferase 2): involved in, IMP PMID:30220570; IMP PMID:34234137; IBA; IEA
- Gnpnat (Glucosamine-phosphate N-acetyltransferase): involved in, ISS; IEA
- mmy (mummy): involved in, IMP PMID:16793242; IBA
- Nagk (N-acetylglucosamine kinase): involved in, ISS
- nst (nesthocker): involved in, IMP PMID:22375049; IBA; IEA
- Oscillin (oscillin): involved in, ISS; IEA
